Familial Atrial Fibrillation 8
Homo sapiens, Rat Genome Database disease ontology annotations

Identifier: DOID:9004762
Synonyms: ATFB8
Parent terms: is a familial atrial fibrillation
Evidence codes: EXP inferred from experiment; IAGP association of genotype and phenotype

Genes annotated directly (1):
- ZFHX3 (zinc finger homeobox 3): EXP from CTD; IAGP from ClinVar; IAGP from OMIM
